Organism: Mus musculus
Source: CellMarker 2.0
Tissue: Breast
Condition: normal

Marker genes (6):
- Epcam (epithelial cell adhesion molecule): experiment (PMID 31704888)
- Krt18 (keratin 18): experiment (PMID 31704888, 32479261)
- Prlr (prolactin receptor): experiment (PMID 32479261)
- Krt5 (keratin 5): experiment (PMID 34879282)
- Cdh1 (cadherin 1): reported as Ecad; experiment (PMID 31704888)
- Krt8 (keratin 8): experiment (PMID 34879282)

Cell type: Epithelial cell, Breast
Cell Ontology: CL:0000066
Papers: Differential Contributions of Pre- and Post-EMT Tumor Cells in Breast Cancer Metastasis. Cancer research 2019 (PMID 31704888) | Tissue-resident macrophages promote extracellular matrix homeostasis in the mammary gland stroma of nulliparous mice. eLife 2020 (PMID 32479261) | Parity-induced changes to mammary epithelial cells control NKT cell expansion and mammary oncogenesis. Cell reports 2021 (PMID 34879282)
